microRNA set: atrial septum development
Species: Homo sapiens
Database: miEAA, miRPathDB GO Biological process mature

microRNAs (8):
- hsa-miR-191-5p
- hsa-miR-29b-3p
- hsa-miR-95-5p
- hsa-miR-4470
- hsa-miR-200a-3p
- hsa-miR-21-5p
- hsa-miR-561-3p
- hsa-miR-181a-5p
